RAB geranylgeranylation
Homo sapiens, Harmonizome dataset Reactome Pathways 2024

Link: https://reactome.org/PathwayBrowser/#/R-HSA-8873719
Set type: pathway
Association: protein-pathway associations from curated pathways
Measurement: association by literature curation

Genes (65):
- RAB23 (RAB23, member RAS oncogene family)
- RAB39A (RAB39A, member RAS oncogene family)
- RAB1A (RAB1A, member RAS oncogene family)
- RAB6A (RAB6A, member RAS oncogene family)
- RAB3D (RAB3D, member RAS oncogene family)
- RAB11B (RAB11B, member RAS oncogene family)
- RAB31 (RAB31, member RAS oncogene family)
- RAB14 (RAB14, member RAS oncogene family)
- RAB15 (RAB15, member RAS oncogene family)
- RAB9B (RAB9B, member RAS oncogene family)
- RAB6B (RAB6B, member RAS oncogene family)
- RAB40C (RAB40C, member RAS oncogene family)
- RAB3B (RAB3B, member RAS oncogene family)
- RAB4B (RAB4B, member RAS oncogene family)
- RAB11A (RAB11A, member RAS oncogene family)
- RAB21 (RAB21, member RAS oncogene family)
- RAB1B (RAB1B, member RAS oncogene family)
- RAB10 (RAB10, member RAS oncogene family)
- RAB8B (RAB8B, member RAS oncogene family)
- RAB33B (RAB33B, member RAS oncogene family)
- RAB5B (RAB5B, member RAS oncogene family)
- RAB30 (RAB30, member RAS oncogene family)
- RAB44 (RAB44, member RAS oncogene family)
- RAB24 (RAB24, member RAS oncogene family)
- RAB25 (RAB25, member RAS oncogene family)
- RAB38 (RAB38, member RAS oncogene family)
- RAB42 (RAB42, member RAS oncogene family)
- RAB36 (RAB36, member RAS oncogene family)
- RAB5A (RAB5A, member RAS oncogene family)
- RAB35 (RAB35, member RAS oncogene family)
- RAB41 (RAB41, member RAS oncogene family)
- RAB4A (RAB4A, member RAS oncogene family)
- RAB20 (RAB20, member RAS oncogene family)
- RAB32 (RAB32, member RAS oncogene family)
- RAB22A (RAB22A, member RAS oncogene family)
- RAB7A (RAB7A, member RAS oncogene family)
- RAB9A (RAB9A, member RAS oncogene family)
- RAB27B (RAB27B, member RAS oncogene family)
- RAB29 (RAB29, member RAS oncogene family)
- RAB27A (RAB27A, member RAS oncogene family)
- RAB33A (RAB33A, member RAS oncogene family)
- CHML (CHM like Rab escort protein)
- RAB5C (RAB5C, member RAS oncogene family)
- RAB43 (RAB43, member RAS oncogene family)
- RAB7B (RAB7B, member RAS oncogene family)
- RAB8A (RAB8A, member RAS oncogene family)
- RAB3C (RAB3C, member RAS oncogene family)
- RAB17 (RAB17, member RAS oncogene family)
- RAB2B (RAB2B, member RAS oncogene family)
- RAB18 (RAB18, member RAS oncogene family)
- RAB3A (RAB3A, member RAS oncogene family)
- CHM (CHM Rab escort protein)
- RAB19 (RAB19, member RAS oncogene family)
- RAB13 (RAB13, member RAS oncogene family)
- RAB37 (RAB37, member RAS oncogene family)
- RAB39B (RAB39B, member RAS oncogene family)
- RABGGTA (Rab geranylgeranyltransferase subunit alpha)
- RAB40B (RAB40B, member RAS oncogene family)
- PTP4A2 (protein tyrosine phosphatase 4A2)
- RAB26 (RAB26, member RAS oncogene family)
- RAB12 (RAB12, member RAS oncogene family)
- RABGGTB (Rab geranylgeranyltransferase subunit beta)
- RAB2A (RAB2A, member RAS oncogene family)
- RAB40A (RAB40A, member RAS oncogene family)
- RAB34 (RAB34, member RAS oncogene family)
